Organism: Macaca mulatta
Source: Gene Ontology annotations
Aspect: biological process
Evidence codes: IEA electronic annotation

Genes annotated directly (1):
- PRKCD (protein kinase C delta): involved in, IEA

GO term: negative regulation of filopodium assembly
Any process that stops, prevents, or reduces the frequency, rate or extent of the assembly of a filopodium, a thin, stiff protrusion extended by the leading edge of a motile cell such as a crawling fibroblast or amoeba, or an axonal growth cone.
Identifier: GO:0051490
Synonyms: down regulation of filopodium formation; down-regulation of filopodium formation; downregulation of filopodium formation; negative regulation of filopodia biosynthesis; negative regulation of filopodia formation; negative regulation of filopodium formation
Parent terms: is a regulation of filopodium assembly; is a negative regulation of plasma membrane bounded cell projection assembly
Regulates: negatively regulates filopodium assembly
